Lowry-Wood syndrome
Homo sapiens, GenCC gene-disease validity submissions

Identifier: MONDO:0009191

Genes (1):
- RNU4ATAC (RNA, U4atac small nuclear): limited (autosomal recessive, Ambry Genetics); supportive (autosomal recessive, Orphanet) PMID:29265708
